Disease: nonpapillary renal cell carcinoma
Species: Caenorhabditis elegans
Database: Alliance of Genome Resources disease annotations
Description: A hereditary renal cell carcinoma that has material basis in a loss of 3p13-pter sequences.
Identifier: DOID:0050387
Parent terms: is a hereditary renal cell carcinoma
Evidence codes: IEA electronic annotation

Associated genes (1):
- flcn-1 (Folliculin;Folliculin DENN domain-containing protein;UDENN FLCN/SMCR8-type domain-containing protein): implicated via orthology, IEA based on Flcn (Mmu)
